# 20p12.3 microdeletion syndrome ORPHA:261295

Organism: Homo sapiens
Source: Enrichr library Orphanet Augmented 2021
Set type: genes associated with a disease
Resource: http://www.orphadata.org/

Genes (101):
- NAV2 (neuron navigator 2)
- SYDE1 (synapse defective Rho GTPase activating protein 1)
- SEPTIN10 (septin 10)
- BMP2 (bone morphogenetic protein 2)
- CAV1 (caveolin 1)
- TM4SF1 (transmembrane 4 L six family member 1)
- DPYSL3 (dihydropyrimidinase like 3)
- S100A16 (S100 calcium binding protein A16)
- WLS (Wnt ligand secretion mediator)
- PXDC1 (PX domain containing 1)
- SERPINH1 (serpin family H member 1)
- SRPX (sushi repeat containing protein X-linked)
- DENND2B (DENN domain containing 2B)
- PARVA (parvin alpha)
- KITLG (KIT ligand)
- COL4A1 (collagen type IV alpha 1 chain)
- SH3D19 (SH3 domain containing 19)
- RHBDF1 (rhomboid 5 homolog 1)
- CCN2 (cellular communication network factor 2)
- ADGRL2 (adhesion G protein-coupled receptor L2)
- AMOTL2 (angiomotin like 2)
- NTN4 (netrin 4)
- EFNB2 (ephrin B2)
- ARSJ (arylsulfatase family member J)
- FBLIM1 (filamin binding LIM protein 1)
- EPHA2 (EPH receptor A2)
- DOCK1 (dedicator of cytokinesis 1)
- GATA6 (GATA binding protein 6)
- CALD1 (caldesmon 1)
- FERMT1 (FERM domain containing kindlin 1)
- TBX3 (T-box transcription factor 3)
- FZD8 (frizzled class receptor 8)
- TEAD1 (TEA domain transcription factor 1)
- TNFRSF21 (TNF receptor superfamily member 21)
- PKDCC (protein kinase domain containing, cytoplasmic)
- RND3 (Rho family GTPase 3)
- SRPX2 (sushi repeat containing protein X-linked 2)
- ADCY6 (adenylate cyclase 6)
- CCN1 (cellular communication network factor 1)
- COL12A1 (collagen type XII alpha 1 chain)
- FAT1 (FAT atypical cadherin 1)
- COL4A2 (collagen type IV alpha 2 chain)
- TCIM (transcriptional and immune response regulator)
- KIRREL1 (kirre like nephrin family adhesion molecule 1)
- GJA1 (gap junction protein alpha 1)
- TSPAN12 (tetraspanin 12)
- HTRA1 (HtrA serine peptidase 1)
- GNG12 (G protein subunit gamma 12)
- TPBG (trophoblast glycoprotein)
- PLOD2 (procollagen-lysine,2-oxoglutarate 5-dioxygenase 2)
- LRIG3 (leucine rich repeats and immunoglobulin like domains 3)
- STARD13 (StAR related lipid transfer domain containing 13)
- SNAI2 (snail family transcriptional repressor 2)
- LGR4 (leucine rich repeat containing G protein-coupled receptor 4)
- TIMP3 (TIMP metallopeptidase inhibitor 3)
- ERRFI1 (ERBB receptor feedback inhibitor 1)
- NHSL1 (NHS like 1)
- ID1 (inhibitor of DNA binding 1)
- COL5A1 (collagen type V alpha 1 chain)
- FLRT3 (fibronectin leucine rich transmembrane protein 3)
- EDNRA (endothelin receptor type A)
- PLS3 (plastin 3)
- PLPP3 (phospholipid phosphatase 3)
- MMP2 (matrix metallopeptidase 2)
- LAMC1 (laminin subunit gamma 1)
- FKBP9 (FKBP prolyl isomerase 9)
- LAMB1 (laminin subunit beta 1)
- BCAR1 (BCAR1 scaffold protein, Cas family member)
- ITGB5 (integrin subunit beta 5)
- EGFR (epidermal growth factor receptor)
- COL5A2 (collagen type V alpha 2 chain)
- NUAK1 (NUAK family kinase 1)
- SH3PXD2B (SH3 and PX domains 2B)
- CARD10 (caspase recruitment domain family member 10)
- WNT5A (Wnt family member 5A)
- PTPN21 (protein tyrosine phosphatase non-receptor type 21)
- CDC42EP1 (CDC42 effector protein 1)
- JAG1 (jagged canonical Notch ligand 1)
- MMP14 (matrix metallopeptidase 14)
- FSTL1 (follistatin like 1)
- HSPB8 (heat shock protein family B (small) member 8)
- FN1 (fibronectin 1)
- SPRY2 (sprouty RTK signaling antagonist 2)
- ARHGAP23 (Rho GTPase activating protein 23)
- PPIC (peptidylprolyl isomerase C)
- EFEMP1 (EGF-like fibulin extracellular matrix protein 1)
- SNX7 (sorting nexin 7)
- CTTNBP2NL (CTTNBP2 N-terminal like)
- CD276 (CD276 molecule)
- WWTR1 (WW domain containing transcription regulator 1)
- MYO1B (myosin IB)
- PLSCR4 (phospholipid scramblase 4)
- DAB2IP (DAB2 interacting protein)
- YAP1 (Yes1 associated transcriptional regulator)
- EDIL3 (EGF like and discoidin domains 3)
- P3H2 (prolyl 3-hydroxylase 2)
- TMEM47 (transmembrane protein 47)
- CHST3 (carbohydrate sulfotransferase 3)
- FERMT2 (FERM domain containing kindlin 2)
- RCN1 (reticulocalbin 1)
- RAI14 (retinoic acid induced 14)
